Organism: Mus musculus
Source: miEAA, miRWalk GO mature

microRNAs (10):
- mmu-miR-181a-5p
- mmu-miR-190a-5p
- mmu-miR-19b-3p
- mmu-miR-223-3p
- mmu-miR-301b-3p
- mmu-miR-30a-5p
- mmu-miR-425-5p
- mmu-miR-503-5p
- mmu-miR-758-3p
- mmu-miR-9-5p

microRNA set: GO0071397 cellular response to cholesterol
